Organism: Macaca mulatta
Source: Gene Ontology annotations
Aspect: biological process
Evidence codes: IEA electronic annotation

Genes annotated directly (2):
- CD81 (CD81 molecule): involved in, IEA
- TNFAIP6 (TNF alpha induced protein 6): involved in, IEA

Further genes annotated to more specific terms (4):
MUSK, DAG1, LRP4, MESD

GO term: positive regulation of receptor clustering
Any process that activates or increases the frequency, rate or extent of receptor clustering.
Identifier: GO:1903911
Synonyms: up regulation of receptor clustering; up-regulation of receptor clustering; upregulation of receptor clustering
Parent terms: is a regulation of receptor clustering; is a positive regulation of protein localization to membrane
Regulates: positively regulates receptor clustering
Child terms with annotated genes: positive regulation of skeletal muscle acetylcholine-gated channel clustering (4)
